Organism: Sus scrofa
Source: Gene Ontology annotations
Aspect: biological process
Further genes annotated only to more specific terms: 439
Evidence codes: IBA biological aspect of ancestor; IEA electronic annotation

Genes annotated directly (2):
- MANSC4 (MANSC domain containing 4): involved in, IBA
- SPINT1 (serine peptidase inhibitor, Kunitz type 1): involved in, IBA

Genes annotated directly: involved in, IEA (10):
ASCL5, LHX1, DLL4, DCHS2, FOXJ1, PDX1, KRT8, FAT4, CDHR2, ASCL4

GO term: epithelium development
The process whose specific outcome is the progression of an epithelium over time, from its formation to the mature structure. An epithelium is a tissue that covers the internal or external surfaces of an anatomical structure.
Identifier: GO:0060429
Parent terms: is a tissue development; is a animal gross anatomical part developmental process
Child terms with annotated genes: morphogenesis of an epithelium (158); endothelium development (42); retinal pigment epithelium development (2); neural tube development (29); epithelial cell differentiation (270); embryonic heart tube development (28); oviduct epithelium development (1); pericardium development (8); lung epithelium development (7); somite development (23); mammary gland epithelium development (12); renal tubule development (36); otic vesicle development (1); kidney epithelium development (64); ureter urothelium development (2); skin epidermis development (38)
